Organism: Homo sapiens
Source: Rat Genome Database disease ontology annotations
Evidence codes: EXP inferred from experiment; IAGP association of genotype and phenotype

Genes annotated directly (3):
- CHST3 (carbohydrate sulfotransferase 3): IAGP from ClinVar
- FLNB (filamin B): EXP from CTD PMID:14991055; IAGP from ClinVar; IAGP from OMIM; 10 more
- GZF1 (GDNF inducible zinc finger protein 1): IAGP from ClinVar PMID:25741868

Disease: Larsen syndrome
A syndrome that is characterized by autosomal dominant inheritance of large-joint dislocations and characteristic craniofacial abnormalities.
Identifier: DOID:14764
Synonyms: dominant Larsen syndrome; Larsen syndrome, autosomal dominant; Larsen syndrome, dominant type; LRS
Parent terms: is a autosomal dominant disease; is a cleft palate; is a Joint Dislocations; is a Larsen Syndromes; is a Tooth Abnormalities; is a cleft lip
